cyclic-nucleotide phosphodiesterase activity
Gallus gallus, Gene Ontology annotations

Catalysis of the reaction: a nucleoside cyclic phosphate + H2O = a nucleoside phosphate.

Identifier: GO:0004112
Parent terms: is a phosphoric diester hydrolase activity
Child terms with annotated genes: 2',3'-cyclic-nucleotide 3'-phosphodiesterase activity (1); 3',5'-cyclic-nucleotide phosphodiesterase activity (20); 2',3'-cyclic-nucleotide 2'-phosphodiesterase activity (1)
Aspect: molecular function
Evidence codes: IBA biological aspect of ancestor; IEA electronic annotation

Genes annotated directly (1):
- MPPED2 (metallophosphoesterase domain containing 2): enables, IBA

Genes annotated directly: enables, IEA (5):
PDE3A, PDE3B, PDE10A, PDE7A, PDE7B

Further genes annotated to more specific terms (17):
PDE8A CNP PDE4D PDE11A PDE6G PDE5A PDE4B PDE6B A0A8V0ZHM1 PDE4C PDE6H PDE8B PDE9A PDE6C PDE1B ADPRM PDE1A
